translation activator activity
Arabidopsis thaliana, Gene Ontology annotations

Any of a group of soluble proteins functioning in the activation of ribosome-mediated translation of mRNA into a polypeptide.

Identifier: GO:0008494
Parent terms: is a translation regulator activity
Aspect: molecular function
Evidence codes: IBA biological aspect of ancestor; IMP mutant phenotype

Genes annotated directly (1):
- AT3G46610 (Pentatricopeptide repeat (PPR-like) superfamily protein): enables, IMP PMID:30844105; IBA
